Gene list: WRNIP1 (part 4 of 4)
Species: Homo sapiens
Database: Harmonizome dataset ENCODE Transcription Factor Targets
Description: Werner helicase interacting protein 1. Werner's syndrome is a rare autosomal recessive disorder characterized by accelerated aging that is caused by defects in the Werner syndrome ATP-dependent helicase gene (WRN). The protein encoded by this gene interacts with the exonuclease-containing N-terminal portion of the Werner protein. This protein has a ubiquitin-binding zinc-finger domain in the N-terminus, an ATPase domain, and two leucine zipper motifs in the C-terminus. It has sequence similarity to replication factor C family proteins and is conserved from E. coli to human. This protein likely accumulates at sites of DNA damage by interacting with polyubiquinated proteins and also binds to DNA polymerase delta and increases the initiation frequency of DNA polymerase delta-mediated DNA synthesis. This protein also interacts with nucleoporins at nuclear pore complexes. Two transcript variants encoding different isoforms have been isolated for this gene. [provided by RefSeq, Jul 2012] (NCBI Entrez Gene Database, 56897)
Link: http://www.ncbi.nlm.nih.gov/gene/56897
Set type: transcription factor
Association: target gene-transcription factor associations by binding of transcription factor near transcription start site of gene
Measurement: transcription factor DNA-binding by ChIP-seq

Genes, continued:
AHSA2P, ING1, AP2A1, CCDC87, SLC6A4, TRADD, MIR3654, GTF2I, ELAVL1, GPR142, MIER2, DNAJC24, LOC90784, USP7, ATOX1, VMA12, UCK2, BLOC1S4, SLC25A19, HMGN3, ADRB1, CCNC, ATG101, ACBD4, UBXN2A,
TMEM87A, GLT1D1, LTO1, EPHB3, RRM2B, MIF4GD, DNAJC17, NOL7, ROGDI, LOC100129917, TFB2M, SPATA17, SLC26A11, TWNK, P2RX4, GRWD1, SEC24B-AS1, HAUS4, LINC03040, FBXO3, BRAT1, HEY2, NANP, PFKM, CZIB,
AKR1B1, ELP6, RMI1, TRPC4AP, DHFR, PIK3R6, SYF2, DOK4, LOC399815, PIM1, IRF2, KIF3A, OAZ1, ZCCHC7, NBEAL1, CLPP, NAA38, UBXN7, RCAN1, NOL3, TUBG1, DCAF6, DGLUCY, PRRC1, FAM53A,
MRPS16, NOD2, PPP4R3A, SPAG6, URM1, STPG2, GTF2B, DIXDC1, NIN, NEUROG2, SMUG1, TNFRSF19, NXPE3, POLR2A, MTRFR, MRPL1, SNORD87, UOX, LOC284023, UPRT, IKBIP, TSR3, RANBP3, RTL10, SMG7-AS1,
EMG1, MIDEAS, MFAP1, LIMK2, RAB14, COX19, OXNAD1, SNORD35A, PDE7B, H2AC12, SMG7, FKBP1B, SPART-AS1, SEC11C, LSS, C10orf88, ACTB, SLC6A15, RUBCN, CCDC77, LOC728739, EIF5A2, ELOB, NEMP2, INPP5F,
THOC1, ANKRD24, DTWD1, WDR41, FAU, CHLSN, MICOS13, IGSF22, CARNMT1, TNFAIP3, NFKBIE, EIF1, VCAN, TMF1, NUDT3, GID4, ACP6, SNORD43, NAGK, ACAT1, MTMR11, PAPSS2, CCT6B, BARD1, XPNPEP1,
KPNB1, ADAMTS10, TAF13, BNIP3, YTHDC1, GPN1, NAT10, NMT2, MAP3K8, H2BC5, NUS1, COX18, RFESD, UBE2J1, GUCY1A2, LFNG, CDK5RAP3, RPL22, FGF11, PEX11B, CX3CL1, UPP1, AVPI1, PDXK, NT5C3A,
CUTC, TAB1, HDAC5, PSD, ETAA1, SMIM5, CIRBP-AS1, MEN1, NHLH2, TSNAX, AVPR2, CATSPERD, SNORA69, AKAP9, EMB, KCNJ18, IDNK, SPRING1, SNRPG, MIR4733, PDLIM7, SPATC1L, JMJD6, CKAP2L, STMN1,
RPL15, LIN54, MARCHF7, DBT, AARS1, NADK, MIR3155B, CEP250, SNORA3A, CAVIN2, SNORA63, RFC5, SNORD30, STK17A, NBN, KRABD4, NAT9, ANKRD13A, SDF2, FBXO4, EFNB2, GABPA, LINC00273, MOB3A, POLR1A,
SLC26A2, MRPL58, OAZ2, TSC2, OMA1, PCGF2, WIPI2, ERC2-IT1, RICTOR, BLOC1S1-RDH5, AQP7, PSMD7, BICRA, PAX5, CCDC80, ARMC6, FAM221B, MS4A7, ACADSB, IKBKE, IFT20, YTHDF1, VPS33A, PPP2R3B, DDX50,
S100A4, USP20, ARMC12, ISG15, C1QC, PAFAH2, RPP38-DT, POMGNT2, C1QBP, SPRYD3, CAPNS1, OR2W3, CNPY2, DDX12P, PSMD6, NCAPG2, MX1, RAMAC, SETDB1, MIR4325, LHFPL6, SLC25A53, INTS12, MSN, LIX1,
HNRNPH1, SNX13, YOD1, ANXA2P2, GFM1, HACD4, NAPB, GBP2, COPB1, MBOAT1, HS2ST1, AFTPH, AEBP2, CASTOR1, ATP13A1, OXSM, FAM20B, SEC31B, FAM8A1, IL15RA, EIF4H, COL14A1, ANKRD36, UBAP2, TNFRSF10B,
SP100, MIR611, EIF3F, IPO9, FUCA2, ABCC1, LRRC61, TMEM131, COPG1, PSMB3, RAB29, TTLL12, PCDH1, RAB5B, TTYH2, SMAP2, GYPC, BBS7, ANKRD17, ZDHHC9, ELL, PSMD8, LYRM1, LOC100130691, NCEH1,
NDUFC2-KCTD14, GOPC, MPRIP, PALD1, TMIGD2, FAM53B, SNORD93, LY86, PAK1IP1, ATP6V1G2, MRPL42, PITPNB, ARMC9, SUPT4H1, CAPN13, USF3, UBXN11, CD72, LSM6, EIF2S2, C4orf33, CEP20, RBBP7, GLB1, THBS1,
THAP3, MRPS10, KGD4, MNT, RTF1, PDLIM2, PRKRIP1, PHF14, PCSK1, LOC728613, CDK5RAP1, ALDH6A1, ADRM1, TRIM2, YTHDF2, C12orf43, JAG1, SLC9C1, MIR4739, PTPN22, FCER2, XPO4, CD1E, TAFA3, RGS9,
NAA20, FNBP1, PPARA, RPAIN, HSBP1, TLR3, DLL3, CERS2, UBL7, LOC440700, PLAAT3, RDM1, URB1, ADGRA3, CAMK4, SBDSP1, SNORD12C, EFHC2, CDC40, ARF5, KDM4A, KDM5C, C17orf58, ANKRD16, SPATA33,
CXorf38, OXLD1, HIVEP2, CD226, ARID4B, TNFSF4, ATP6V0CP3, GRPEL1, PMS2P4, ARL2-SNX15, USP16, DNAJC19, CSNK1D, CNNM4, ANKRD39, KDM4B, ASAP1-IT1, ANKRD7, MIR24-2, USP24, APOM, ESS2, CCNYL1, PIAS2, LY96,
DNM1, MAFG-AS1, P2RX6, MMADHC, SNORD2, HABP4, STK16, NECAP1, PLEKHF1, CPAP, HSF4, EFCAB12, RPL29, RAB11B, NEK11, MED26, SMPD3, BCL2A1, OTUD3, MND1, SCAF8, PSMD1, RBM38, ADO, LOC100506207,
NSUN5, KLHL17, ATOH7, SLC49A4, USP42, CCDC88B, BORCS8, CMTR1, IGBP1, FUT2BP, PRKRA, VWCE, ACY3, FKBP4, EPAS1, GDAP2, ANKRD42, SYTL5, PAXBP1, ZC3H12C, TSNAX-DISC1, POC5, INPP4B, STYXL1, CSKMT,
PGPEP1, FEZ1, RAB2A, SNHG5, RALGAPB, GUSBP11, CLUH, GNRH2, RFX1, FDXACB1, CTSA, COMMD10, MIR484, SGSH, ALOXE3, FLRT3, HOTTIP, MYL5, LSM11, DUSP12, DNAJB12, NAAA, PITPNC1, SERINC3, HOMER1,
ILF2, LAMC1, GADD45GIP1, SNAPC3, MON1A, MIR589, GPR137, CCL22, RHOBTB3, ZFP1, HYCC1, NDUFB1, TPGS1, HSPBAP1, PTGS1, YAE1, DNAJA2, ADARB2, IFI27L1, SRA1, TERF2IP, MRPL4, RANGRF, USP18, STX10,
TMED3, STARD9, WDR62, NUP155, ABHD14B, CDKL4, TTC5, HIP1R, PTGES2, PLCL2, RNF4, ANGPTL6, LRRC57, FDXR, TAF10, ESCO2, LOC100132356, CHCHD7, TMEM167A, DDX55, EXO5, MASTL, NAPG, MAP2K2, FOXK2,
DYNLT1, ITSN1, RAD51, BIN3, ZDHHC18, EFHD1, ERMAP, ATP6V0E1, HELZ, TBC1D21, CD160, TADA1, CHCHD5, MIR4265, GPR183, FHOD3, PEDS1, TSSK6, NSFL1C, USP2, NR2C1, CBX3, FBXO10, RERE, MXI1,
PRSS12, CSNK2A2, NUDT12, NIPSNAP2, PPAN, TDP1, FGFBP2, MIR330, S100A13, IRF2BPL, ABHD14A-ACY1, DAP3, BCCIP, PTMA, DDHD2, ERMARD, RIN3, PLEKHO1, MAMSTR, MIR4721, RTN3, FTX, CDK5R1, TM2D2, IKZF5,
SLK, TTC16, PUS1, ZBED3, PAXIP1, RBM6, C10orf95, KDM6B, AIM2, CDK7, FNBP4, FAM174A, CDKL3, RUNDC1, FUT8, LRRC28, SPPL3, ISX, HGS, CDCA3, ZC3H13, RSL24D1, RPL13, LOC728175, DUS2,
TTC3, SET, TTC23L, CLEC2B, SNORD46, H2BC15, S100A2, BCHE, SIGLEC10, BIVM, IRF4, ATXN1L, MIR4530, CACNB3, HCFC1R1, OSTC, DDB1, CACNA2D1, F2R, SLC38A2, B4GALT2, ANAPC1, MAP2, ANKS3, GTF3C1,
C6orf89, LUZP1, EIF2AK4, BRD8, PPIL6, RPN2, NAPEPLD, THBS3, RAB3IP, SFTPB, STAT4, PLOD1, SNORD76, FLI1, IL4I1, NEIL1, TAF2, RTL9, PCGF5, KIF24, SYNJ2BP, MNDA, ID2, SF1, SCD,
FASTKD4, MRPS28, KRCC1, PPIL3, NUDT4B, DHX29, HECTD3, MIR4427, STX8, CYTH4, BTN2A2, TEX30, SCARNA16, KIFC2, RAB9A, MEF2D, RAB3D, AGPAT1, SMC5, RPA2, XKR6, ANP32E, CDC23, CARM1, STX7,
TMEM222, DCTN4, TICRR, LAMP1, SGTA, TRMT2A, ING3, KLHDC2, TPBG, CHMP5, ZBTB49, PILRB, TIMM8A, MIF, HYAL2, SMIM8, DAAM1, ST13, SAMD15, OSM, CSTA, PTGIR, PLA2G4C, PAN3, DDX11,
PNO1, ITGB8, MBD2, CYB5R3, PRELID3B, MLX, LRRIQ1, DNAJC9, JPT2, FGF5, LINC00309, DCUN1D4, HS3ST1, KLHL32, TSC1, ARHGEF39, SFMBT2, TMEM198B, DNAJC27, DDX18, MAP1LC3B2, PET117, EPHA1, MT2A, INTS10,
MNAT1, TRMT10C, ZBTB21, HS1BP3, ETV4, APLF, STRA13, DDX39B, CAPN7, PSORS1C2, PSME3IP1, CCDC144BP, ELP1, ITPA, SENP2, LOC100288842, TMEM102, CCDC102A, CCDC159, MGP, CARS1, ACAD11, TRPT1, KPNA5, SIRPB1,
RAB10, KAZALD1, CRTC3, MCAT, LPIN1, ATP5F1A, SNORA9, NPM3, SRBD1, NEXMIF, MTRNR2L1, KIF20A, ARHGEF17, H3C2, C16orf46, ERCC4, ALDH18A1, SUGT1P3, PAK6, MTREX, FANCC, GALNT6, LOC100507250, NR1D1, INCENP,
TADA3, SCARA5, GTF3C5, RNF216P1, IWS1, CSRP2, SDCCAG8, HIPK3, MRPL34, RASA1, AHCYL1, UBE2QL1, MRPS18A, RBM3, ATF1, KCNQ1OT1, PPP1R8, ENO4, SELENOH, TRIP6, ICE1, DMAC1, ACIN1, LEPROTL1, CEP78,
SFSWAP, SNORD24, DCAF10, FAM131A, GIT2, FAM151B, CCDC127, PRKCD, NRROS, NLRC3, CAHM, METTL6, DENND2D, XPOT, BLVRA, INHBE, MLLT1, ACD, PEA15, KIR3DX1, ICAM1, SLC52A2, AGPAT2, SNX1, SMG6,
ABCA12, CYTH3, PPP3R2, DARS1, TMEM129, SEC16A, PGCKA1, AMY2A, IFT81, ATP5MF, LOC100505478, PTGER4, HNRNPDL, IFT80, CENPP, AUP1, DEPDC1B, RIC8B, C1orf52, GCHFR, GNG7, CNR1, IL6R, ACER2, ACP2,
MED17, CATSPERE, ESPNL, MTMR4, NSA2, EMP3, RIPK4, EAF2, PDIK1L, TM7SF3, MSC, LOC391322, DNPH1, SPINDOC, MIR148A, FASTK, BCKDHA, NDUFAF6, ANAPC11, NHP2, TRMU, IBA57, CAPN1, HSP90B1, R3HDM1,
TUBGCP5, MIR191, CGGBP1, PRADC1, PRC1, CDC42SE2, NLRP3, IRF9, PRMT9, PTBP3, ARL2BP, SH2B1, ATP5MG, DPF2, CISD3, TMEM14EP, GATB, SHC1, SPAG7, S1PR2, UCN2, SLC20A2, SNORD111B, KLHL3, FMR1,
APTX, SFT2D3, PSMB6, SPSB2, GATD1, IGFLR1, HSPB6, FICD, PATE1, VNN1, MIR3917, PDXDC1, SLC7A5P2, FXR1, KLHDC1, ARID5A, MIR4667, BOD1, BAZ2A, POGLUT2, TRPM6, UTP11, DHX57, TDRD7, CLN6,
MRPL51, FUZ, SQOR, FBXL22, PMPCA, IPCEF1, DYNC2H1, SLC31A2, SSNA1, ANKRD10, CNNM3, CHRNA5, FKBP15, VPS54, RARA, ACOT4, LURAP1L, UGCG, HACD3, QTMAN, CYP46A1, MSANTD3, TRIM46, PYCARD, DPM3,
MRPL44, RO60, TPI1, FAM117A, EPCIP-AS1, URB1-DT, DHX38, DDX46, GSDMB, OSBPL7, NR2F2, ARID1B, DPH3, EP300, GSN, FRY, HOXA13, PODNL1, CIAO1, GSAP, DNAAF10, COPS9, STX16-NPEPL1, DHX8, MIR4522,
TBPL1, CDK6, NKAPD1, STK11IP, RHBDD3, PKIB, H1-3, CDCA4, SNORD88A, STX4, MIR648, ENPP3, GGA1, ALK, IFFO2, PARL, ZC3H10, SCYL3, NRDC, EXOC5, HERC4, RPP25L, CTNNBIP1, BZW2, PYGO2,
MAP4K4, DTL, SLC25A13, C10orf105, ZFTA, VGLL4, CRTC1, TLE3, NUFIP1, PRKAR1B, PLEKHA3, MMUT, ITPKB, PDXP, UTS2B, HSCB, VRK2, RPL23AP53, GPKOW, TCP11L1, MMP23B, SLC2A6, OIP5-AS1, SLC36A4, HSPB1,
SOCS2, ZNF875, SMIM19, RAP2C, GPR176, CASP6, MED29, MIR492, GLB1L, FAM135A, DEK, DNAJC2, LAPTM4A, CACNB1, YARS2, ZFAND3, BTF3, RPS5, MPLKIP, PDK2, GSTA4, CLPTM1, LRP6, MIR4745, RPS15A,
BCL2, LMO1, TERF2, TMEM263, COMMD2, SNAPC1, PRRG4, AFG2A, SNORA14B, CSNK1A1, IL10RB, TOE1, MTOR, DYNLT4, UTP3, TMEM267, PNKD, ABHD1, HDDC3, CBX2, NIBAN3, GIN1, STUM, FTSJ3, EOMES,
MOB4, ALAD, ATP9B, ADPGK, EIF3I, LINC03033, NPR2, SFXN2, SPEN, CYTIP, SREK1IP1, KMT2E, TBC1D15, SCRN2, GCN1, MYPOP, NTPCR, NT5DC1, NSMCE1, AXIN2, UCHL5, LLPH, EREG, GLRX3, USHBP1,
ENOX2, RIC1, MYO1D, B3GAT3, PHLDA2, TNFRSF1A, YY1, CD302, PSMB1, UNC13D, PIGB, CHMP2B, GON7, PPFIA3, CXorf58, PCSK5, CASP4, MBTPS2, AGPAT5, TTC8, IDH2, PSME2, CDK2, PSMA3, DNAI4,
DOCK10, NUCB2, NEDD4L, IRAK4, RRAGC, ARL6, HARS1, PSEN2, MTRF1, CTU1, MIR3609, CD63, GPSM2, PITHD1, PRPF18, PARD3, PPP1R7, TMEM63B, RAB21, ATP1B1, TICAM2, IAH1, CSNK2A1, IL1A, TTC7A,
TCTN3, TMEM183BP, SHQ1, ARHGAP10, SNHG6, ZDHHC20, TNFRSF4, TASL, FADS2, MCM3AP-AS1, FLJ45079, RPUSD4, LOC63930, PAFAH1B1, BBX, TTC21B, LRMDA, PRKCH, PSMA7, APBA1, CDC73, TSC22D3, NTS, PPP1R3D, STK26,
ATG4C, MCM4, MRPL43, GYG1, IQUB, DDR2, IFI35, OS9, CCDC163, PPM1M, TELO2, CCPG1, FERMT3, BTD, BET1L, FAM185A, FKRP, GNL2, LAIR1, ATP2C1, TRAF3IP2-AS1, ACSS2, RFC4, SMTN, TCEA1,
C5orf15, CCNJ, SNORD83A, ALG5, PEX26, NPHP1, SLC41A1, PMS2P3, TOPORS, FANCB, GRAMD1C, MTERF4, UBE2L6, EGLN3, PIM3, RHOG, AARSD1, SNX27, TARBP2, ESF1, GNGT2, LGALS9, CCDC59, ZBTB34, MIR718,
TUG1, RFC2, SAMTOR, RAB8A, C5orf63, DKK2, H2AC15, CENPN, PIP4P2, TRIM69, MIR4443, SRP72, IFT43, TMEM242, SINHCAF, TCEANC2, ADPRM, ITGB3BP, TMEM106A, KANSL3, RAB33B, PDHB, LDHAL6B, RGL2, BROX,
ACP1, POLR1G, LRP12, HLX, CLHC1, THUMPD3, PARP16, LRRC25, SETD2, CKS1B, PACC1, LIPT1, COXFA4L3, MYO1G, MIR4757, CDKL1, PPP2R2A, RUVBL1, RBM45, LMTK2, ABCC10, RAB3GAP2, BCL2L13, MACC1, PPP1R3F,
MAP7D1, SNX8, LENG8, TESK1, CISD1, PHF5A, DNMT1, HEXA, NDUFB9, UCHL3, CLOCK, POU2F2, GPR15, PTBP2, SCCPDH, NEK7, EML3, MIR4754, TM9SF1, MACROH2A1, EHD4, MOB3B, SNORA16A, GM2A, HEXA-AS1,
DHODH, ERI2, DNAJC7, CDNF, CENPQ, CLP1, FUBP3, MIR3199-1, VWA5B1, CEP44, CPOX, COPRS, PSMD3, RPL23A, CCDC47, HPDL, RNASEH2C, HEXIM1, KDM8, PGAP3, AASS, STRAP, C14orf132, PLXNB2, DNAJB1,
CIDECP1, TMEM141, KAT5, TRIP4, EDC4, GANAB, EMC9, ACAP3, POLE3, CDK11B, EMC4, TSGA10, NUCB1, SLC9A7, LOC100499489, NRBP1, SRSF3, EXOC2, KLHL7, MIR4657, NUDT17, MAP3K5, GSTO1, FAM89B, VASP,
RNF126, LBH, PUS3, PRDX5, TGIF2-RAB5IF, PRICKLE1, MRM2, HMGXB4, RPS10, AHCTF1, DNAJA3, NTHL1, PRKACA, DTNB, PMS2P1, TACR1, RC3H2, ETV1, OTUD6B, NCAPD3, TMEM179B, PPP1R17, TGIF2, MCUB, U2AF1,
HERPUD1, AHR, ATL3, PPP1R12A, IL6, TLNRD1, RRM2, NBR2, SNHG4, MAP3K1, BRD3OS, LRIG2, PLXNA2, CNOT9, TPP2, RNF8, UBC, BOLA3-DT, SNX24, LOC100506804, SP140L, FYTTD1, PPARD, TXNDC11, HSD17B4,
WASL, THAP10, PRDX2, TBC1D9B, CENPV, MIR1469, SUV39H1, HSD11B1L, UBL4A, CFAP20, MAPKAPK2, GNB1L, OSTF1, EPS8, YTHDC2, MIR146B, ADK, CASC2, C1orf56, SGK3, SYVN1, FLYWCH2, EBNA1BP2, METAP2, USO1,
CELSR2, PTPN11, NR1D2, CREBL2, WNT1, STK3, SLC66A2, VIPAS39, KCNA2, COX14, TIPARP-AS1, SLC35B4, NUDCD1, CPSF6, BRD3, MIR659, TSPAN5, RGS5, IL20RB, NUP88, POLR2F, ALG2, THYN1, UQCC5, ATPAF1,
VAV2, PTOV1, CNNM2, MIR4687, KAZN, LDLRAD3, GSTCD, PPP1CA, POLR2I, H4C1, KCNK1, XPA, MRPS24, ZEB2, MIR4779, NUDT6, SUCO, INTS3, DNAL4, MRPL30, DUS4L, VPS26C, CD8A, DCTD, NSD3,
EFHC1, GDPGP1, ABT1, SNHG20, TSTD2, TSNARE1, CNTNAP1, PREB, SNORA61, H3C3, H3C12, APLP2, HEG1, TUBA4B, CTNNAL1, SLC38A9, CENPA, FBXO8, IST1, LOC100287015, XPNPEP3, GFPT1, SLC25A37, PIK3CA, EMID1,
DPM2, FAM229B, MOGS, MEX3C, ORC6, C8orf44-SGK3, MSGN1, PCID2, LPCAT1, DCAF4, MED6, SPATA2, DDX54, ADORA2A, PIGU, SCO1, UQCRQ, CARD19, PCNT, LOC149950, SNORD27, VTRNA1-1, L3MBTL2, NTAN1, CHIC2,
FAM234A, SUPT7L, DHRS13, RPGRIP1L, RPL39, POM121, TDP2, NUF2, RBM4, THAP6, AASDH, MTHFD2, REXO1, ARHGAP25, ACAD10, TRIM25, FOXM1, CKS2, SLC25A51, CETN3, SNORD77, SPMIP4, MRPS25, NOP14-AS1, CDKN2A,
CCDC85B, GFUS, C5orf24, POT1, DDI2, SNORD42B, SPATA24, DDX19B, DEPTOR, DESI2, SLC12A2, LDHB, CD80, VIPR1, HSD17B14, TBC1D30, H2AC11, TCAM1P, ATP2B4, ITPRIP, ECD, PPP1R13L, LOC646903, BCL2L1, PINK1,
CHMP6, NRSN1, PPM1D, PRDM8, ACAA2, HTR2A, PCYT1A, XIST, TLR10, ACTN3, VPS13C, DCP2, GEMIN8P4, SEMA7A, KIF18A, COQ8B, MIR615, VASH2, FBXL18, ING4, NAB2, SNRNP27, MEMO1, RHEBL1, SHLD2,
HNRNPA3, AFG3L2, BRPF3, IK, TNFSF15, PRDM10-DT, RIPOR2, ICE2, USP48, RLIM, PHB1, SURF2, C12orf57, PATJ, NARS2, APIP, PRRT2, MIR23AHG, STK35, DDX24, KPNA6, GPR180, LAMTOR5, ATXN2L, PIGC,
CCDC61, CSE1L, RBM12B, PRKCSH, RPS7, L2HGDH, CEBPG, TMBIM6, GCLM, LOC100505658, ANKHD1-EIF4EBP3, IDE, MED14, SVBP, WDR75, B3GNT1, PMPCB, HINT2, CIAO3, COQ7, GPHN, HAUS1, LRWD1, PCED1A, SLC38A1,
TCERG1, ADGRD1, DDX11L10, PTPRT, LYSMD4, QPCTL, RPL36A-HNRNPH2, ARFGAP2, STOML2, MCTS2, PPP6R2, JOSD2, GTF3C3, B4GALT5, EIF3G, HASPIN, MIR4269, HGSNAT, HSD17B11, BORCS7, PCNP, BCL2L2-PABPN1, DBI, SLC16A6, SMARCE1,
GGH, EBP, H2BC7, DRAM2, ARAF, GOLGA5, MCUR1, IFIT3, SNHG11, IREB2, ERCC6L2-AS1, ADIPOR2, LGALS17A, PKN2, MBNL2, CD164, AP2B1, EXPH5, NOXA1, EHD1, NUP188, GATD3, HEATR1, VKORC1L1, FTO,
UBIAD1, CDC37L1, TBCA, NDUFB8, CMPK1, ISY1-RAB43, RANBP1, WASF1, DTD2, VEZF1, LINC01963, UQCR11, RASGEF1B, RETREG3, MIR4484, LOC100506469, SDHAP3, GNAI2, MBP, RNF111, MIR3684, SMU1, ACVR2B, GOSR2, H1-2,
ARL2, SH3YL1, ANKRA2, SLF1, SWT1, UCKL1, LINC01590, PSMC4, TMTC2, RHBDD2, DGKH, SHC4, LOC100288069, C1D, MYO3B, COCH, HERC5, NAPSB, TMEM256-PLSCR3, RPS28, PTPN13, PCLAF, SLC25A1, FNDC8, BRPF1,
MEIG1, DACT1, LIX1L, WBP4, SCAMP3, LOC100128164, KIF7, ARHGEF2, DACT3, SWSAP1, QSOX2, DNAJC25, SPOCK3, FEM1B, TEX55, MSRB2, PRORSD1P, TIRAP, VTI1B, POLR2D, TRABD, NEDD8-MDP1, MTARC2, SLC30A7, SIDT2,
PPP2R1A, PARN, UBFD1, YPEL5, CDK5, ABHD10, HSD52, RNU4ATAC, ROM1, CENPT, NDOR1, RPS6KA3, PIK3AP1, LAPTM5, CNOT10, PTGR1, AP3S1, RANBP10, CCDC121, SLITRK5, CITED2, SYPL1, GOLGB1, TAPBPL, RPL5,
WDR59, ARHGAP15, SURF6, LYSMD3, CLSTN3, RBM15, BIRC2, ELK3, CDKL2, ME2, LPIN3, COX11, DPP9, SNAP25, CYB5B, COL9A2, RNF167, KHDRBS2, PTDSS1, CYFIP2, CLPB, GPRC5B, MLLT6, NDUFA12, MUC15,
RNF170, RCOR3, LDAH, ITPKA, TLE4, SAP30BP, GLRX5, SNORA4, SLAIN1, PDK1, TACC3, TMEM165, NOPCHAP1, FAM114A2, ANKRD52, MCTS1, NTRK2, TOMM6, SRSF4, TSEN2, UBE2K, BLVRB, ICAM5, MRPL22, SEC23B,
OXA1L, CASP8, PLEKHJ1, PLK2, FSD1L, LRRC8D, CLTC, C6orf120, C1orf74, WBP2NL, HMG20A, TM9SF3, HIF1A, RHBDD1, MRPL12, METTL4, CALR, ATP23, RBM28, PHB2, SLU7, EVI2B, TMEM45A, CTDP1, IL1B,
MIR4466, MFSD12, LOC100128531, DLX3, YAF2, SEC22C, TMEM117, DHRS4L1, WDR47, TXNDC5, SLIRP-OT1, DNAI3, GPAM, LYRM2, USB1, SPRYD7, EI24, TOX2, KNSTRN, KDM7A, CNST, OXCT1, MAPKBP1, SPTSSA, RAP1B,
LCP1, HDHD5-AS1, PCNX1, RBAK-RBAKDN, TOGARAM1, NES, HSDL2, EFHD2, CDH12, TARDBP, SRC, TRAPPC1, AKTIP, U2SURP, USP47, FAM168A, TMEM128, HSPA14, MNS1, IFIT5, ERI3, ELL3, FGF14-IT1, STARD3NL, CBL,
ATP5MJ, RASSF5, STX5, COPE, TTC14, SNAP47, AHNAK, SNORD5, PDCD6IP, TXNDC16, RNF151, PIGS, LSM10, PALM2AKAP2, JAM2, SNORD101, NFAM1, CACTIN-AS1, CDH17, GNS, MTX1, BMPR1A, UBE3A, BCL7B, RUFY4,
ECM2, TSHZ1, CPLANE2, KLHL28, JPH4, AUH, LOC400958, CELF1, GLCE, GNL3, CD27, CNEP1R1, WDR25, UBA52, ALG9, SLC25A6, IFNB1, PSMC3, RPL7A, BPTF, CBX1, UTP15, LOC100630918, TMEM170B, STEAP2,
B4GALT1, TXLNA, NDUFAF5, MIR4531, XAB2, TMEM109, CASK, SPTLC3, ITPRIPL1, SNHG9, CDC37, AKAP8L, BBS5, NMB, WWC3, PARP2, SNX11, UBTF, SENP3-EIF4A1, STARD10, DDB2, MRPS2, SLC26A5, ERCC3, ZBTB24,
EML2, HMOX2, WDR82, COMT, LOC100288846, MDH1, E2F3, MCL1, TNRC6B, CCDC66, RAMP1, CDK13, RAP2B, SPAG8, ARL5B, H2BC26, SARS1, LEPR, CD14, ITSN2, NUDT8, TIMM22, DNTTIP1, UGGT2, SNORA70G,
NEK1, MUL1, PRKDC, EFCAB11, CREG1, DSG2, SFPQ, ARL4D, CCL1, C4orf46, BLK, PSMD2, LOC100132891, SKIC8, POLR2M, EIF4G2, SLC25A17, STIMATE, FARS2, CASP3, RPL31, MSTO2P, IL1RN, SF3A2, SLC25A45,
PIH1D1, SGPP1, CLYBL, PDCD5, MST1, CDKN2C, SNORD79, COLQ, ARHGDIA, ADAMTS13, SCYL1, MIR1245A, PSPH, OSBPL9, ITGAV, ENY2, RPL28, PARPBP, THAP7-AS1, IRGQ, RPS16, CCDC50, SNORA80B, JMJD8, FZD8,
MIPEP, DYNLL1, CCDC180, IFNG, BRWD1-AS1, PNPLA6, POLE2, MIR3184, GALT, COX5B, UST, DSTYK, C1orf216, CUX1, PPP3CB, VPS35, GPX4, C6orf52, STAT1, FAM227B, SYK, MAFF, CBX6, EOLA2, PHLDB3,
RAB39A, TMED5, TMEM69, CCDC150, NUP54, TNFRSF1B, MALT1, LOC284632, CFAP92, CATSPER2P1, NR1H2, ABCD3, ANXA4, GAS1, VMP1, ARFGEF2, TMOD1, OR10A7, KMT5A, WAPL, ERLEC1, ASNSD1, LUC7L, PAAF1, N4BP2L1,
DAPK1, ABHD18, NAIF1, ACY1, BORCS7-ASMT, DCUN1D1, RPRD1B, WDR76, PRIMPOL, MGST2, DGKI, BRINP1, TCEA2, WIPF1, VPS13B, COX17, TMEM184B, NDUFS4, NUB1, SRSF1, WDR54, AIRIM, IQSEC1, USP39, VHL,
TRPV3, CSNK1G1, CNOT7, SRPRA, UBE2J2, PPAN-P2RY11, TIA1, RPS24, EPS15, ELAPOR1, RBM4B, SLC46A3, SCNM1, ATP7B, TOMM40L, SLC29A3, UBXN6, ATXN1, MAPDA, EXOSC8, YWHAH-AS1, BRAP, KCTD20, MIR4695, BOLA1,
MIR17, PROB1, IER5L, LONRF1, MAPKAP1, CDK14, H3P6, GET4, MARF1, TADA2A, DTNA, COA8, COQ10A, PHLDA1, FBXW5, RLIG1, ELF1, PHLPP1, CCNG2, CD83, ODAD4, CASR, AHCY, PRXL2A, REXO4,
ANP32B, DYNC2LI1, SIX5, IL23R, PACS2, TOP1, CNOT2, TMEM277P, ALKBH6, PAIP1, FBRS, ATG16L1, GAS6, DGKE, EVC2, GMPR2, PEG10, MORC2-AS1, SLC5A6, MIR425, KCNK10, TSLIG3B, RUSF1, POP5, PLEKHG1,
LRP8, H4C5, STOM, EIF2B1, MTRF1L, MPC1, B4GALT4, MARCHF3, RIOK2, SYNGR4, DSN1, ASCC2, KLHL27, MLLT3, ARPC1B, FES, APBA3, C16orf95, N4BP1, TBL1XR1, GPR155, SANBR, RPUSD3, BASP1, EZH1,
MIR567, SKAP1, DESI1, CCDC15, ATP1B3, SLC9A4, ENTR1, TLR1, DDX10, KPNA2, TBC1D7, HSPE1, SLC39A1, MACIR, HLA-H, NIPAL3, BNIP2, ECPAS, ANAPC15, KAT6A, PRRX1, MIR4795, CSNK1G2, CREB3L2, SGSM2,
API5, FBXL12, KLHL2, SPRYD4, KIF2C, SGMS1, H4C4, MDM2, ZBTB2, H1-10, H2AC17, MIR3928, MAEA, NT5E, MLF2, MAPK1IP1L, TOR1A, TLCD5, FAM91A1, ATF7IP, ACTR3, CDHR2, VAMP2, DVL3, WDR6,
PSMD11, CINP, SAMD9, ABHD14A, TRMT11, SZRD1, MRPL15, MBTD1, PPFIBP2, ERP44, ORC4, ZDHHC23, CD82, MARCKS, DNAJC13, AXDND1, PDSS2, FTSJ1, PPM1K, DBR1, GTF3A, MIR3620, ST3GAL6, TRIM38, RNASET2,
SEC61B, FBXO48, SPOPL, PXN, SNHG7, LRP5, SNORA70, MIR4690, QSOX1, TAF15, C8orf82, DGAT1, PIK3R4, CISD2, LOXL3, EIF4A2, RELA, SWAP70, TAF1, C1orf50, CTNS, PDCD10, RWDD1, TIMCC, CYP51A1,
NSMCE2, SYNM, TMEM134, ZBED4, CIBAR1-DT, IL12A, TAB3, SDSL, SNURF, HSF2, IDH3G, PEX5, UBXN8, DVL2, NQO1, SHMT1, LMNA, INTS1, ACTR6, MIR3651, C19orf53, NCK1, IFIT1B, HCRT, BTBD9,
HECTD2, TNIK, PRMT1, ARIH1, PHKB, STARD5, POGK, TIPRL, GIMAP6, PARP10, USP45, SEMA6A, APOA1, RPL27, MED25, CTTNBP2NL, WDR38, HTATSF1, BMS1P4, ZDHHC4, CSTF3, FAM133B, DDHD1, RPS27L, RPS6,
CYTH2, NUAK2, CCDC124, USF1, LATS2, ANKRD46, VPS8, MIR301A, BAP1, CD69, LOC100507346, ERI1, UBE2D3, PSMD9, PHAF1, SERF2, EIF2S3, DIAPH3, CFAP68, INAFM1, NDE1, ATP5IF1, TAF1B, POLA1, AIMP2,
LTN1, NIBAN1, SHPRH, CDC6, ABCB8, MYLK-AS1, CSPP1, WEE1, RRAGA, MECR, SLC11A2, BAIAP2L1, PPRC1, TRAF5, NCBP1, CAMK2G, BCR, SNX2, ATF7IP2, PPP6R3, TAX1BP3, KCNN4, MFSD11, HECA, KDM3B,
MAP3K14, FAM161B, DMXL1, RNPS1, PIM2, TBC1D1, SCAND2P, MIR23A, RBBP4, RPS6KA1, NR4A1, NBAS, ARPC4, RBM41, SMAD2, SEPTIN10, TMC8, CFLAR-AS1, GFI1, STKLD1, DMC1, WDR33, SNORA68, YBX1, MARK2,
CEP131, TRMT5, DNAJB9, FBXO22, GART, LRRC56, RPGR, ERCC6L, PNPT1, P2RX5-TAX1BP3, CCNL1, DCAF17, NUP50, SKIDA1, YEATS4, CHEK1, GGN, CES1, RAD51D, KIAA1614, CPSF2, PLEC, RUBCNL, SEPTIN1, QARS,
CLNK, WDR55, MTFP1, PTPRCAP, BOD1L1, INPP4A, FRRS1, RELL1, CCR7, ST20-MTHFS, MIR4278, ACO2, CSTPP1, CDKN2D, SCARB1, BTK, SGCZ, CRX, CRIPT, WDR27, CTDSP2, CTHRC1, CIC, KHSRP, YWHAG,
CCL25, ERCC8, BAG4, DDX56, POMK, SNRPF, TTC32, TGFBRAP1, LETMD1, FCHSD1, DDX41, HDAC1, INVS, STIMATE-MUSTN1, GPI, MTFR2, CLPTM1L, ATAD5, UTP18, AGO3, NCAPH, LBX2, COPS8, VPS39, H4C2,
THUMPD1, ASB3, MTCP1, HILPDA, SNRPD3, TRAPPC12, MORF4L1, LRGUK, DDIT4, ARAP1, GON4L, CCDC13, CHD4, RNMT, CCDC24, NUP98, BICDL1, SNRK, FOXO3, CMKLR1, SMARCB1, MT1X, STT3B, SLC35A4, LYPD3,
RGMA, TAOK3, ASNS, TIMM9, ASB1, VPS9D1, SLC43A3, MCTP1, ZBP1, VPS35L, FAM184A, LZTFL1, TIPE2, CHST10, AFG1L, PLPBP, METTL3, CNOT6, BCL10, UQCRC2, FCHO1, ALKBH8, GSTP1, CS, TRPC1,
LRRC14, ELK1, BCAP31, SNORD1B, GALNT4, SMAD3, HSBP1L1, XKRX, VCF2, DPY19L4, LAP3, ANGEL2, PDIA5, TP53, MIR1915, OASL, CDC45, MYO6, GABRG2, TP53TG1, FAM117B, HPS5, SEPTIN7P2, RNF44, ARMH3,
RAB5A, SH3RF3, LAX1, INTS11, NUTF2, SSR2, PCDH9, CBX5, REEP5, RSBN1L, SRD5A3, ECI1, CLINT1, PRH1-PRR4, CHD1L, PLPPR2, AMZ2P1, RBM26-AS1, STING1, MIR3661, NDFIP1, DOLK, CNOT8, YARS1, FBXL4,
FCMR, GUK1, KCNC3, AEN, SMARCD3, EEF1E1-BLOC1S5, TNIP1, SARNP, NWD1, GCH1, LENG9, SLC27A2, GPBP1L1, ARFIP1, PAFAH1B2, SLC2A13, HTR7, GEMIN4, CARINH, AFMID, ZBTB48
